WEE1 (WEE1 G2 checkpoint kinase)
Homo sapiens, KEA3, prePPI library

Content: binding partners predicted by PrePPI

Interacting proteins (308):
ABI1 ABL1 ACVR1 ACVR2A AKT1 ANAPC7 ANLN APC APP ARRB2 ATM ATR AURKA AURKB BARD1 BIRC5 BMPR1A BMX BRAF BRCA1 BRCA2 BRD8 BRPF3 BRSK1 BRSK2
BTK BTRC BUB1 BUB1B CABLES2 CAMKK2 CASP3 CCNA1 CCNA2 CCNB1 CCNB2 CCND1 CCND2 CCND3 CCNE1 CCNE2 CCNF CCNG1 CCNG2 CCNK CCNT1 CCNYL1 CD2AP CDC20 CDC23
CDC25A CDC25C CDC27 CDC6 CDC7 CDCA2 CDCA3 CDK1 CDK11A CDK11B CDK13 CDK2 CDK3 CDK4 CDK5 CDK6 CDK7 CDK8 CDK9 CDKL1 CENPE CEP350 CHEK1 CHEK2 CHUK
CIT CKAP5 CKS1B CLK4 CLTC CNBP CPAP CRK CRKL CSNK1A1 CSNK1E CSNK1G1 CSNK2A1 CSNK2A2 CSNK2B CTNNB1 CTR9 CUL1 CUL3 DAPK3 DLG1 DYRK1A EEF2 EGFR EIF2AK2
ELAVL1 EP300 EPHB1 ESYT2 EXO1 EZR FANCD2 FBXO5 FBXW11 GRK2 GRK5 GSK3A GSK3B H2AX H2BC21 HDAC1 HELLS HIPK1 HSP90AA1 HSP90AB1 HSPA4 IGF1R IKBKB ILF3 ILK
INSR ITK JAK1 JAK2 KIF18A KIF23 KIT KNTC1 KPNA2 LATS1 LATS2 LIG4 LIMK1 LYN MACC1 MAD2L1 MAP2K1 MAP3K1 MAP3K2 MAP3K4 MAP3K5 MAP3K7 MAP4K4 MAP4K5 MAPK1
MAPK10 MAPK14 MAPK6 MAPK8 MAPK9 MAPKAPK5 MARK2 MASTL MELK MINK1 MKI67 MRE11 MSH6 MUS81 MYC NBN NCAPD3 NCAPG NCOR1 NEDD4 NEDD9 NEK1 NEK2 NEK3 NEK4
NEK6 NLK NOTCH1 NOTCH2 NPAT NPM1 NUMA1 NUP160 NUSAP1 OXSR1 PAICS PAK1 PAK2 PARD3 PAXIP1 PBK PCBP1 PDCD6IP PDIK1L PHKG2 PIN1 PKMYT1 PKN2 PLK1 PLK4
PPP1CA PPP1CB PPP1CC PPP2CA PPP5C PRKAA1 PRKACA PRKACB PRKCA PRKCD PRKCI PRKCQ PRKDC PRP4K PSMD1 PSMD4 PTK2 PTK2B PTPN11 RACGAP1 RAD21 RAD23B RAD51 RAF1 RAPGEF3
RASA1 RB1 ROCK1 ROCK2 RPA1 RPS6KB1 RUSC2 RYK SCYL2 SEPTIN2 SFN SGO1 SHC1 SIK3 SIN3A SKP2 SLK SMAD2 SMAD3 SMC1A SMC2 SMC3 SMC4 SMURF1 SPAG5
SPC25 SPDL1 SPTBN1 SRC SRPK1 SRPK2 SRSF1 STAG1 STAT1 STK11 STK17B STK24 STK25 STK26 STK3 STK38 STK38L STK4 STMN1 SUMO2 SYK TAOK1 TAOK3 TERF1 TGFBR1
TLK1 TLK2 TNIK TNKS TNKS2 TOP1 TP53 TPR TPX2 TRAF6 TRIB1 TRIB2 TRIB3 TRIM28 TTK TUBB U2SURP UBE2I VCP VRK1 VRK2 WDFY3 WEE1 WEE2 XPO1
YEATS4 YES1 YWHAB YWHAE YWHAG YWHAH YWHAQ YWHAZ
